microRNA: gga-miR-6516-5p
Species: Gallus gallus
Database: miRDB v6.0
Method: targets predicted by MirTarget, scored from 50 to 100; a score above 80 is most likely real

Predicted targets, score 80 to 90 (89):
- SMS (spermine synthase)
- NFX1 (nuclear transcription factor, X-box binding 1)
- NAMPTP1 (nicotinamide phosphoribosyltransferase pseudogene 1)
- ATP11C (ATPase phospholipid transporting 11C)
- IDI1 (isopentenyl-diphosphate delta isomerase 1)
- G3BP2 (G3BP stress granule assembly factor 2)
- NPAT (nuclear protein, coactivator of histone transcription)
- DR1 (down-regulator of transcription 1)
- CNKSR2 (connector enhancer of kinase suppressor of Ras 2)
- LCOR (ligand dependent nuclear receptor corepressor)
- DIP2A (disco interacting protein 2 homolog A)
- PCMTD2 (protein-L-isoaspartate (D-aspartate) O-methyltransferase domain containing 2)
- TMEM230 (transmembrane protein 230)
- TBR1 (T-box, brain, 1)
- ERN1 (endoplasmic reticulum to nucleus signaling 1)
- FER (fer (fps/fes related) tyrosine kinase)
- XKR6 (XK related 6)
- HIF1A (hypoxia inducible factor 1 alpha subunit)
- YME1L1 (YME1 like 1 ATPase)
- SLC30A9 (solute carrier family 30 member 9)
- ABCC6 (ATP binding cassette subfamily C member 6)
- SH3PXD2A (SH3 and PX domains 2A)
- STXBP5 (syntaxin binding protein 5)
- LLGL2 (LLGL2, scribble cell polarity complex component)
- ACOT9 (acyl-CoA thioesterase 9)
- NKTR (natural killer cell triggering receptor)
- PRCP (prolylcarboxypeptidase)
- MARCHF8 (membrane associated ring-CH-type finger 8)
- PPP1R16B (protein phosphatase 1 regulatory subunit 16B)
- PAK2 (p21 (RAC1) activated kinase 2)
- MKLN1 (muskelin 1)
- DNAJC6 (DnaJ heat shock protein family (Hsp40) member C6)
- TMTC2 (transmembrane and tetratricopeptide repeat containing 2)
- MGLL (monoglyceride lipase)
- PKD1 (polycystin 1, transient receptor potential channel interacting)
- SPATA1 (spermatogenesis associated 1)
- NR1H4 (nuclear receptor subfamily 1 group H member 4)
- CEP68 (centrosomal protein 68)
- OXSR1 (oxidative stress responsive 1)
- THUMPD1 (THUMP domain containing 1)
- KLF13 (Kruppel like factor 13)
- HDAC9 (histone deacetylase 9)
- SPOPL (speckle type BTB/POZ protein like)
- GID8 (GID complex subunit 8)
- PLCB4 (phospholipase C beta 4)
- PARP8 (poly(ADP-ribose) polymerase family member 8)
- DMD (dystrophin)
- USP15 (ubiquitin specific peptidase 15)
- MSLN (mesothelin)
- RPL29 (ribosomal protein L29)
- PIK3CD (phosphatidylinositol-4,5-bisphosphate 3-kinase catalytic subunit delta)
- CPT1A (carnitine palmitoyltransferase 1A)
- CCNG2 (cyclin G2)
- SNAP47 (synaptosomal associated protein 47)
- RNF219 (ring finger protein 219)
- GPR12 (G protein-coupled receptor 12)
- KCNQ3 (potassium voltage-gated channel subfamily Q member 3)
- ROCK2 (Rho associated coiled-coil containing protein kinase 2)
- ATP2C1 (ATPase secretory pathway Ca2+ transporting 1)
- STXBP6 (syntaxin binding protein 6)
- SHANK2 (SH3 and multiple ankyrin repeat domains 2)
- TGFB2 (transforming growth factor beta 2)
- LIMS2 (LIM zinc finger domain containing 2)
- HHLA2 (HHLA2 member of B7 family)
- SYTL3 (synaptotagmin like 3)
- PCSK5 (proprotein convertase subtilisin/kexin type 5)
- ITPK1 (inositol-tetrakisphosphate 1-kinase)
- TCF7 (transcription factor 7)
- SLC12A2 (solute carrier family 12 member 2)
- LOC428417 (patched domain containing 3 like)
- ANAPC10 (anaphase promoting complex subunit 10)
- SAP30BP (SAP30 binding protein)
- CMPK1 (cytidine/uridine monophosphate kinase 1)
- KCNA6 (potassium voltage-gated channel subfamily A member 6)
- KREMEN1 (kringle containing transmembrane protein 1)
- ANXA2 (annexin A2)
- MADD (MAP kinase activating death domain)
- LOC420562 (probable acyl coa dehydrogenase 6-like)
- PCDH11X (protocadherin 11X)
- FLRT3 (fibronectin leucine rich transmembrane protein 3)
- SCARI82 (scavenger receptor class I member 82)
- GGACT (gamma-glutamylamine cyclotransferase)
- SMCR8 (Smith-Magenis syndrome chromosome region, candidate 8)
- HIPK3 (homeodomain interacting protein kinase 3)
- KCNS2 (potassium voltage-gated channel modifier subfamily S member 2)
- DCAF13 (DDB1 and CUL4 associated factor 13)
- INSIG2 (insulin induced gene 2)
- TMC2 (transmembrane channel like 2)
- STRIP2 (striatin interacting protein 2)

Predicted targets, score 90 to 100 (19):
- USP25 (ubiquitin specific peptidase 25)
- ANKRD28 (ankyrin repeat domain 28)
- TSHZ1 (teashirt zinc finger homeobox 1)
- BEND4 (BEN domain containing 4)
- LONRF3 (LON peptidase N-terminal domain and ring finger 3)
- ZFAND4 (zinc finger AN1-type containing 4)
- ZNF385D (zinc finger protein 385D)
- MAL2 (mal, T-cell differentiation protein 2)
- CAMK1D (calcium/calmodulin dependent protein kinase ID)
- VIRMA (vir like m6A methyltransferase associated)
- DPY19L3 (dpy-19 like 3 (C. elegans))
- CHMP4C (charged multivesicular body protein 4C)
- SPTBN1 (spectrin beta, non-erythrocytic 1)
- AMMECR1L (AMMECR1 like)
- RTN1 (reticulon 1)
- PIGY (phosphatidylinositol glycan anchor biosynthesis class Y)
- MAN1A1 (mannosidase alpha class 1A member 1)
- GABBR2 (gamma-aminobutyric acid type B receptor subunit 2)
- COL4A5 (collagen type IV alpha 5 chain)

Transcript models since retired from RefSeq, score 80 or more (51):
- XM_015289227
- XM_015286883
- XM_004939076
- XM_004939091
- XM_015295436
- XM_015284624
- XM_015286886
- XM_015281427
- XM_015281146
- XM_015286882
- XM_015277657
- XM_015290871
- XM_015302447
- XM_015295438
- XM_015294432
- XM_015280129
- XM_015286885
- XM_004938740
- XM_418494
- XM_015300025
- XM_015288961
- XM_015298628
- XM_015294436
- XM_015282141
- XM_015281144
- XM_015290873
- XM_015290870
- XM_015281424
- XM_004937195
- XM_015286795
- XM_015293465
- XM_015277659
- XM_015295439
- XM_015286888
- XM_015286887
- XM_015301230
- XM_003641852
- XM_015286890
- XM_015281423
- XM_015289832
- XM_015290872
- XM_015277658
- XM_015277519
- XM_004939641
- XM_015290875
- XM_417330
- XM_004935478
- XM_015280132
- XM_015282486
- XM_015281426
- XM_015277524
